Organism: Mus musculus
Source: miEAA, NPInter mature

microRNAs (32):
- mmu-miR-152-3p
- mmu-miR-302a-3p
- mmu-miR-141-3p
- mmu-miR-669l-5p
- mmu-miR-201-5p
- mmu-miR-3471
- mmu-miR-297c-3p
- mmu-miR-297b-3p
- mmu-miR-501-3p
- mmu-miR-362-3p
- mmu-miR-470-3p
- mmu-miR-127-3p
- mmu-miR-194-5p
- mmu-miR-693-3p
- mmu-miR-361-5p
- mmu-miR-376c-3p
- mmu-miR-383-5p
- mmu-miR-669g
- mmu-miR-200a-3p
- mmu-miR-376b-3p
- mmu-miR-27a-3p
- mmu-miR-374c-5p
- mmu-miR-27b-3p
- mmu-miR-675-3p
- mmu-miR-139-5p
- mmu-miR-297a-5p
- mmu-miR-673-3p
- mmu-miR-22-3p
- mmu-miR-129-2-3p
- mmu-miR-802-5p
- mmu-miR-669a-5p
- mmu-miR-1197-3p

microRNA set: Acly
